# hemangioma

Organism: Rattus norvegicus
Source: Rat Genome Database disease ontology annotations
Evidence codes: ISO sequence orthology

A cardiovascular organ benign neoplasm that has material basis in endothelial cells that line blood vessels and is characterized by increased number of normal or abnormal vessels filled with blood.

Genes annotated directly (48):
- Acvrl1 (activin A receptor like type 1): ISO from ClinVar PMID:25741868
- Ap2m1 (adaptor related protein complex 2 subunit mu 1): ISO from ClinVar PMID:25741868
- Asxl1 (ASXL transcriptional regulator 1): ISO from ClinVar PMID:25741868
- Asxl2 (ASXL transcriptional regulator 2): ISO from ClinVar PMID:27693232
- Btd (biotinidase): ISO from ClinVar PMID:10206677
- Cacna1e (calcium voltage-gated channel subunit alpha1 E): ISO from ClinVar PMID:30343943
- Chd2 (chromodomain helicase DNA binding protein 2): ISO from ClinVar PMID:25741868
- Cntnap1 (contactin associated protein 1): ISO from ClinVar PMID:25741868
- Crebbp (CREB binding lysine acetyltransferase): ISO from ClinVar PMID:25741868
- Efemp1 (EGF-like fibulin extracellular matrix protein 1): ISO from ClinVar PMID:25741868
- Elmo2 (engulfment and cell motility 2): ISO from ClinVar PMID:25741868
- Eln (elastin): ISO from ClinVar PMID:10190538
- Fbn1 (fibrillin 1): ISO from ClinVar PMID:16571647
- Fgd1 (FYVE, RhoGEF and PH domain containing 1): ISO from ClinVar PMID:14560308
- Foxg1 (forkhead box G1): ISO from ClinVar PMID:25741868
- Foxo1 (forkhead box O1): ISO PMID:17254969
- Foxo3 (forkhead box O3): ISO PMID:17254969
- Foxo4 (forkhead box O4): ISO PMID:17254969
- Foxp1 (forkhead box P1): ISO from ClinVar PMID:25741868
- Gnaq (G protein subunit alpha q): ISO from ClinVar PMID:23656586
- Gtf3c1 (general transcription factor IIIC subunit 1): ISO from ClinVar PMID:32641753
- Hesx1 (HESX homeobox 1): ISO from ClinVar PMID:19093031
- Idh1 (isocitrate dehydrogenase (NADP(+)) 1): ISO from CTD PMID:22057234
- Idh2 (isocitrate dehydrogenase (NADP(+)) 2): ISO from CTD PMID:22057234
- Ighmbp2 (immunoglobulin mu DNA binding protein 2): ISO from ClinVar PMID:26392352
- Kat6b (lysine acetyltransferase 6B): ISO from ClinVar PMID:22265014
- Kcnq2 (potassium voltage-gated channel subfamily Q member 2): ISO from ClinVar PMID:23934111
- Klhl7 (kelch-like family member 7): ISO from ClinVar PMID:25741868
- Krt9 (keratin 9): ISO from ClinVar PMID:22262370
- Map2k1 (mitogen activated protein kinase kinase 1): ISO from ClinVar PMID:12370306
- Med13l (mediator complex subunit 13L): ISO from ClinVar PMID:25712080
- Mef2c (myocyte enhancer factor 2C): ISO from ClinVar PMID:25741868
- Mmp2 (matrix metallopeptidase 2): ISO PMID:19821096
- Morc2 (MORC family CW-type zinc finger 2): ISO from ClinVar PMID:25741868
- Nf1 (neurofibromin 1): ISO from ClinVar PMID:10712197
- Nipbl (NIPBL, cohesin loading factor): ISO from ClinVar PMID:25125236
- Pik3ca (phosphatidylinositol-4,5-bisphosphate 3-kinase, catalytic subunit alpha): ISO from ClinVar PMID:15016963
- Pkd1 (polycystin 1, transient receptor potential channel interacting): ISO from ClinVar PMID:22367170
- Pten (phosphatase and tensin homolog): ISO from ClinVar PMID:21194675; ISO from CTD PMID:9286463
- Ryr1 (ryanodine receptor 1): ISO from ClinVar PMID:23558838
- Sbds (Sbds, ribosome maturation factor): ISO from ClinVar PMID:12496757
- Scn2a (sodium voltage-gated channel alpha subunit 2): ISO from ClinVar PMID:18414213
- Slc2a1 (solute carrier family 2 member 1): ISO PMID:10665907
- Spen (spen family transcriptional repressor): ISO from ClinVar PMID:25741868
- Sptan1 (spectrin, alpha, non-erythrocytic 1): ISO from ClinVar PMID:25741868
- Trpv4 (transient receptor potential cation channel, subfamily V, member 4): ISO from ClinVar PMID:22675077
- Tsc2 (TSC complex subunit 2): ISO PMID:10096549
- Yap1 (Yes1 associated transcriptional regulator): ISO from CTD PMID:31351048

Genes annotated directly: ISO from ClinVar (6):
- Champ1 (chromosome alignment maintaining phosphoprotein 1)
- Rnf213 (ring finger protein 213)
- Asxl3 (ASXL transcriptional regulator 3)
- Hivep2 (HIVEP zinc finger 2)
- Tubb5 (tubulin, beta 5 class I)
- Tcf12 (transcription factor 12)

Further genes annotated to more specific terms (109):
Fgf2 Mmp9 Ggcx Stambp Sars1 Map2 Flt4 Fgb Il17rd Pdcd10 H3f3a Adgrv1 Cxcr4 Des Antxr1 Trit1 Nlrp3 Gla Glmn Kat6a Bcor Map3k3 Kif1a Prex2 Arrb1
Gli2 Pon1 Flt1 Fat4 Mir10a Rft1 Hif1a Mir193a Arrb2 Gna14 Braf Ccm2 Phip Dll4 Tmtc4 Ptgis Naga Ace Sos1 Eng Bmp2 Rab5c Ccnd1 Fn1 Notch3
Kdr Nos3 Epas1 Mmp3 Vegfa Rbp4 Macf1 Cand2 Notch1 Ccnh Mir486 Ogt Mir210 Vhl Slc18a1 Mecp2 Ephb4 Nfix Eif2ak4 Hey1 Ccn1 Klln Rasa1 Shoc2 Cftr
Map4k4 Tek Col1a1 Brd4 Egfr Kras Timp4 Ep300 Celsr1 Ackr1 Zfyve16 Ptpn11 Kmt5a Mir34a Myh9 Npc1 Pitpnm3 Slc17a5 Mir214 Il6 Aloxe3 Cacna1h Septin9 Col4a1 Lemd3
Krit1 Angpt2 Ildr1 Ndrg1 Fgfr2 Gja4 Notch4 Pah Cdh2

Identifier: DOID:255
Synonyms: angioma; chorangioma; chorangiomas; hemangiomas
Parent terms: is a cell type benign neoplasm; is a cardiovascular organ benign neoplasm; is a Vascular Tissue Neoplasms
Child terms with annotated genes: Cowden syndrome 1 (5); Sturge-Weber syndrome (7); arteriovenous malformation (58); hemangioma of intra-abdominal structure (1); capillary hemangioma (39); skin hemangioma (4); cavernous hemangioma (24); central nervous system hemangioma (15); hemangioblastoma (16); Hemangioendothelioma (1); Central Nervous System Venous Angioma (3); Kasabach-Merritt Syndrome (1)
